Organism: Homo sapiens
Source: miEAA, miRTarBase mature

microRNAs (42):
hsa-let-7b-5p, hsa-miR-1-3p, hsa-miR-106b-5p, hsa-miR-1271-5p, hsa-miR-130b-3p, hsa-miR-146a-3p, hsa-miR-183-5p, hsa-miR-186-5p, hsa-miR-1913, hsa-miR-1914-3p, hsa-miR-19b-3p, hsa-miR-3074-5p, hsa-miR-3189-5p, hsa-miR-324-3p, hsa-miR-3606-3p, hsa-miR-378a-3p, hsa-miR-378b, hsa-miR-378c, hsa-miR-378d, hsa-miR-378e, hsa-miR-378f, hsa-miR-378h, hsa-miR-378i, hsa-miR-422a, hsa-miR-4431,
hsa-miR-4722-3p, hsa-miR-4758-3p, hsa-miR-4766-5p, hsa-miR-5009-5p, hsa-miR-513a-3p, hsa-miR-513c-3p, hsa-miR-5699-5p, hsa-miR-570-3p, hsa-miR-615-3p, hsa-miR-6727-3p, hsa-miR-6747-3p, hsa-miR-7152-5p, hsa-miR-8058, hsa-miR-877-3p, hsa-miR-93-5p, hsa-miR-96-5p, hsa-miR-98-5p

microRNA set: WDR33
